# UUG codon-amino acid adaptor activity

Organism: Candida parapsilosis CDC317
Source: Gene Ontology annotations
Aspect: molecular function
Evidence codes: ISM sequence model

A triplet codon-amino acid adaptor activity that recognizes a UUG codon.

Genes annotated directly (3):
- tL(CAA)3: enables, ISM PMID:9023104
- tL(CAA)2: enables, ISM PMID:9023104
- tL(CAA)1: enables, ISM PMID:9023104

Identifier: GO:0033404
Synonyms: TTG codon-amino acid adaptor activity
Parent terms: is a triplet codon-amino acid adaptor activity
